Organism: Homo sapiens
Source: Enrichr library GWAS Catalog 2025
Set type: genes mapped to variants associated with a trait
Resource: https://www.ebi.ac.uk/gwas

Genes (58):
- ADAMTS14 (ADAM metallopeptidase with thrombospondin type 1 motif 14)
- ANK1 (ankyrin 1)
- ASCL4 (achaete-scute family bHLH transcription factor 4)
- AUTS2 (activator of transcription and developmental regulator AUTS2)
- CBY1 (chibby 1, beta catenin antagonist)
- CELF4 (CUGBP Elav-like family member 4)
- CHCHD5 (coiled-coil-helix-coiled-coil-helix domain containing 5)
- CPQ (carboxypeptidase Q)
- DDX17 (DEAD-box helicase 17)
- DMC1 (DNA meiotic recombinase 1)
- DPYD (dihydropyrimidine dehydrogenase)
- DRD2 (dopamine receptor D2)
- EPB41L3 (erythrocyte membrane protein band 4.1 like 3)
- ESRRG (estrogen related receptor gamma)
- FBXO15 (F-box protein 15)
- FLOT1 (flotillin 1)
- FOXP2 (forkhead box P2)
- GTPBP1 (GTP binding protein 1)
- IER3 (immediate early response 3)
- IL20RB (interleukin 20 receptor subunit beta)
- IPO5 (importin 5)
- JOSD1 (Josephin domain containing 1)
- KAT6A (lysine acetyltransferase 6A)
- KCNH5 (potassium voltage-gated channel subfamily H member 5)
- KDELR3 (KDEL endoplasmic reticulum protein retention receptor 3)
- LMBRD1 (LMBR1 domain containing 1)
- MACROD2 (mono-ADP ribosylhydrolase 2)
- MAIP1 (matrix AAA peptidase interacting protein 1)
- MAPKAP1 (MAPK associated protein 1)
- MEIS1 (Meis homeobox 1)
- NAALADL2 (N-acetylated alpha-linked acidic dipeptidase like 2)
- OLFM2 (olfactomedin 2)
- PAX8 (paired box 8)
- PBX3 (PBX homeobox 3)
- PCDH15 (protocadherin related 15)
- PIN1 (peptidylprolyl cis/trans isomerase, NIMA-interacting 1)
- PKNOX2 (PBX/knotted 1 homeobox 2)
- PLLP (plasmolipin)
- PRDM4 (PR/SET domain 4)
- PRIMA1 (proline rich membrane anchor 1)
- PRKCB (protein kinase C beta)
- RAD18 (RAD18 E3 ubiquitin protein ligase)
- RCCD1 (RCC1 domain containing 1)
- SLC29A3 (solute carrier family 29 member 3)
- SPATS2L (spermatogenesis associated serine rich 2 like)
- SPRY2 (sprouty RTK signaling antagonist 2)
- STH (saitohin)
- SUN2 (Sad1 and UNC84 domain containing 2)
- TMC5 (transmembrane channel like 5)
- TOMM22 (translocase of outer mitochondrial membrane 22)
- TYW5 (tRNA-yW synthesizing protein 5)
- UBL5 (ubiquitin like 5)
- UNC79 (unc-79 subunit of NALCN channel complex)
- UPP2 (uridine phosphorylase 2)
- VRK2 (VRK serine/threonine kinase 2)
- WSCD2 (WSC domain sialate O sulfotransferase 2)
- ZNF454 (zinc finger protein 454)
- ZNG1B (Zn regulated GTPase metalloprotein activator 1B)

Gene list: SLEEP DURATION
